fc-epsilon receptor signaling pathway
Homo sapiens, Harmonizome dataset GO Biological Process Annotations 2015

A series of molecular signals initiated by the binding of the Fc portion of immunoglobulin E (IgE) to an Fc-epsilon receptor on the surface of a signal-receiving cell, and ending with regulation of a downstream cellular process, e.g. transcription. The Fc portion of an immunoglobulin is its C-terminal constant region. (Gene Ontology, GO_0038095)

Link: http://amigo.geneontology.org/amigo/term/GO:0038095
Set type: biological process

Genes (164):
MS4A2, NFKBIA, PIK3CB, GAB1, NFATC1, PIK3CA, EREG, FGF9, PLCG2, ITPR2, TNRC6C, FGF23, UBE2N, SOS1, TAB3, ERBB3, ITK, FGF3, SYK, TRIB3, TRAF6, FGF2, MALT1, IRS1, PIK3R1,
RAC1, GAB2, PPP3CA, FGF18, LAT2, FGF1, KRAS, CD86, VAV2, EGFR, PAK1, MAPKAP1, CARD11, GRAP2, KIT, MAPK1, FGF6, RPS6KB2, AGO2, FYN, KL, FOXO4, EGF, FGF20, FOXO3,
BAD, CDKN1B, PDGFA, VAV1, GSK3A, FGFR2, JUN, FGF8, MAP3K7, RICTOR, RELA, MTOR, BCL10, FGF19, NFKB1, TAB2, KLB, CASP9, MAP2K4, AGO4, HBEGF, UBC, SHC1, GSK3B, FGF16,
FOXO1, PRKCQ, CHUK, TNRC6A, RAF1, NRG1, NRG4, PPP3R1, FGF22, THEM4, ERBB4, FGFR3, PAK2, PIK3R2, PHLPP2, HRAS, TRAT1, RPS27A, MAPK8, FGF4, IRS2, PDPK1, LAT, PLCG1, PTEN,
FCER1G, LYN, CDK1, AGO3, FGF10, NFATC2, MAP2K7, MAP3K1, IKBKB, BTC, FRS2, ITPR1, CREB1, BTK, ITPR3, FCER1A, TNRC6B, CD19, NRG2, PDGFRA, FGF5, MLST8, PPP3CB, FOS, FGF17,
YWHAB, IKBKG, LCP2, MAPK10, PHLPP1, PDGFB, CD80, PIK3CD, MOV10, TAB1, NRAS, PTPN11, NFATC3, FGFR4, AKT1S1, MAPK9, MAPK3, MAP2K1, GRB2, FGF7, NR4A1, RASGRP1, TSC2, TEC, PDGFRB,
AGO1, MAP2K2, ERBB2, KITLG, UBB, CDKN1A, VAV3, FGFR1, FER, LCK, AKT1, UBA52, CD28, MDM2
